Relations of Homo sapiens KPRP in curated interaction databases, through Pathway Commons

KPRP interacts with ACE2 (BioGRID) [PMID 36057605]; ACTMAP (IntAct/BioGRID) [PMID 32296183]; ADH1C (BioGRID) [PMID 33961781]; ADIPOR2 (BioGRID) [PMID 35993436]; AKAP8L (IntAct/BioGRID) [PMID 32296183]; ALDH3A1 (BioGRID) [PMID 33961781]; AMBRA1 (BioGRID) [PMID 37689310]; ANKS1A (BioGRID) [PMID 32296183]; ANXA2 (BioGRID) [PMID 24981860]; APIP (BioGRID) [PMID 33961781]; APTX (BioGRID) [PMID 33961781]; ARG1 (BioGRID) [PMID 24981860]; ARHGAP36 (BioGRID) [PMID 32203420]; ARHGEF40 (IntAct/BioGRID) [PMID 32203420]; ATG9A (IntAct/BioGRID) [PMID 32296183]; ATP6AP2 (BioGRID) [PMID 33961781]; AZGP1 (BioGRID) [PMID 24981860]; B3GALNT1 (IntAct/BioGRID) [PMID 26186194, 28514442, 33961781]; BIRC3 (BioGRID) [PMID 30948266]; BLMH (BioGRID) [PMID 24981860]; BTC (IntAct/BioGRID) [PMID 32296183]; BTRC (BioGRID) [PMID 36199071, 37689310]; C1orf35 (BioGRID) [PMID 33961781]; CASP14 (BioGRID) [PMID 24981860]; CATSPER1 (IntAct/BioGRID) [PMID 32296183].
KPRP interacts with CCDC51 (IntAct/BioGRID) [PMID 26186194, 28514442, 33961781]; CCDC57 (IntAct/BioGRID) [PMID 32296183]; CCDC8 (BioGRID) [PMID 24711643]; CCNC (BioGRID) [PMID 33961781]; CCNF (BioGRID) [PMID 36114006]; CCR1 (BioGRID) [PMID 33961781]; CDK1 (IntAct/BioGRID) [PMID 29128334]; CDK2 (BioGRID) [PMID 21319273]; CES1 (IntAct/BioGRID) [PMID 32296183]; CFTR (IntAct/BioGRID) [PMID 26618866, 31324722]; CHCHD5 (BioGRID) [PMID 33961781]; CIDEA (IntAct/BioGRID) [PMID 28514442]; CKS1B (IntAct/BioGRID) [PMID 32296183]; CLCNKA (IntAct/BioGRID) [PMID 32296183]; CNFN (IntAct/BioGRID) [PMID 32296183]; CNNM3 (IntAct/BioGRID) [PMID 32296183]; COL8A1 (IntAct/BioGRID) [PMID 32296183]; COQ2 (IntAct/BioGRID) [PMID 29128334]; CREB5 (IntAct/BioGRID) [PMID 32296183]; CST1 (BioGRID) [PMID 36369321]; CSTA (BioGRID) [PMID 24981860]; CYLD (BioGRID) [PMID 27591049]; CYP3A43 (BioGRID) [PMID 33961781]; CYSRT1 (IntAct/BioGRID) [PMID 32296183]; DARS1-AS1 (BioGRID) [PMID 31289203].
KPRP interacts with DCAF13 (BioGRID) [PMID 37689310]; DCAF16 (BioGRID) [PMID 37689310]; DCAF17 (BioGRID) [PMID 37689310]; DCAF6 (BioGRID) [PMID 37689310]; DCAF7 (BioGRID) [PMID 37689310]; DCD (BioGRID) [PMID 24981860]; DDR2 (IntAct/BioGRID) [PMID 35384245]; DDX24 (BioGRID) [PMID 35864588]; DDX39B (BioGRID) [PMID 32989256]; DET1 (BioGRID) [PMID 37689310]; DMRT3 (IntAct/BioGRID) [PMID 32296183]; DSC1 (BioGRID) [PMID 24981860]; DSG1 (BioGRID) [PMID 24981860]; DSP (BioGRID) [PMID 24981860]; DTL (BioGRID) [PMID 33961781, 37689310]; DYRK1A (IntAct/BioGRID) [PMID 32296183]; E2F6 (BioGRID) [PMID 33961781]; EED (BioGRID) [PMID 37689310]; EHBP1 (BioGRID) [PMID 33961781]; EHF (IntAct/BioGRID) [PMID 26186194, 28514442, 33961781]; EIF3E (IntAct/BioGRID) [PMID 32296183]; ERCC3 (BioGRID) [PMID 33961781]; ESR2 (IntAct/BioGRID) [PMID 32296183]; FABP5 (BioGRID) [PMID 24981860]; FAM221B (IntAct/BioGRID) [PMID 32296183].
KPRP interacts with FAM72B (IntAct/BioGRID) [PMID 32296183]; FANCD2 (BioGRID) [PMID 31180492]; FANCG (BioGRID) [PMID 33961781]; FBXO17 (IntAct/BioGRID) [PMID 32296183]; FBXW7 (BioGRID) [PMID 36159747]; FBXW8 (BioGRID) [PMID 37689310]; FCF1 (IntAct/BioGRID) [PMID 28514442, 33961781]; FCHO1 (IntAct/BioGRID) [PMID 32296183]; FGFRL1 (BioGRID) [PMID 33961781]; FHIP1B (IntAct) [PMID 34882091]; FHIP2A (IntAct) [PMID 34882091]; FHL2 (IntAct/BioGRID) [PMID 32296183]; FHL3 (IntAct/BioGRID) [PMID 27107012]; FLG2 (BioGRID) [PMID 24981860]; FRS3 (IntAct/BioGRID) [PMID 32296183]; GABPA (BioGRID) [PMID 33961781]; GALNT9 (BioGRID) [PMID 33961781]; GDF5 (IntAct/BioGRID) [PMID 28514442, 33961781]; GLRX3 (IntAct) [PMID 32296183]; GNE (IntAct/BioGRID) [PMID 32296183]; GPANK1 (IntAct/BioGRID) [PMID 28514442]; GRAP2 (IntAct/BioGRID) [PMID 32296183]; GRB2 (IntAct/BioGRID) [PMID 27107012]; GSKIP (BioGRID) [PMID 33961781]; GUCD1 (IntAct/BioGRID) [PMID 32296183].
KPRP interacts with GXYLT1 (BioGRID) [PMID 33961781]; HCK (IntAct/BioGRID) [PMID 32296183]; HES4 (BioGRID) [PMID 33961781]; HEXIM2 (IntAct/BioGRID) [PMID 32296183]; HIBADH (BioGRID) [PMID 33961781]; HLX (BioGRID) [PMID 33961781]; HNRNPA1 (BioGRID) [PMID 25324306]; HNRNPF (IntAct/BioGRID) [PMID 32296183]; HOXA1 (IntAct/BioGRID) [PMID 32296183]; HOXC8 (IntAct/BioGRID) [PMID 32296183]; HRNR (BioGRID) [PMID 24981860]; HSD17B6 (BioGRID) [PMID 26186194]; HSD3B7 (IntAct/BioGRID) [PMID 32296183]; HSPA1A (BioGRID) [PMID 32687490]; HSPA1B (BioGRID) [PMID 32687490]; HSPA7 (BioGRID) [PMID 32687490]; HSPA8 (BioGRID) [PMID 32687490]; IFNA4 (BioGRID) [PMID 33961781]; INPP5A (BioGRID) [PMID 33961781]; IQCB1 (BioGRID) [PMID 21565611]; ITGB4 (IntAct/BioGRID) [PMID 32296183]; ITIH6 (IntAct/BioGRID) [PMID 32296183]; JUP (BioGRID) [PMID 24981860]; KPLCE (BioGRID) [PMID 24981860]; KRTAP1-3 (IntAct/BioGRID) [PMID 32296183].
KPRP interacts with KRTAP1-5 (IntAct/BioGRID) [PMID 32296183]; KRTAP10-8 (IntAct/BioGRID) [PMID 32296183]; KRTAP12-3 (IntAct/BioGRID) [PMID 32296183]; KRTAP13-2 (IntAct/BioGRID) [PMID 32296183]; KRTAP13-3 (IntAct/BioGRID) [PMID 32296183]; KRTAP15-1 (IntAct/BioGRID) [PMID 32296183]; KRTAP19-1 (IntAct/BioGRID) [PMID 32296183]; KRTAP19-2 (IntAct/BioGRID) [PMID 32296183]; KRTAP19-5 (IntAct/BioGRID) [PMID 32296183]; KRTAP19-6 (IntAct/BioGRID) [PMID 32296183]; KRTAP19-7 (IntAct/BioGRID) [PMID 32296183]; KRTAP3-2 (IntAct/BioGRID) [PMID 32296183]; KRTAP4-2 (IntAct/BioGRID) [PMID 32296183]; KRTAP4-5 (IntAct/BioGRID) [PMID 32296183]; KRTAP5-3 (IntAct/BioGRID) [PMID 32296183]; KRTAP5-7 (IntAct/BioGRID) [PMID 32296183]; KRTAP5-9 (IntAct/BioGRID) [PMID 32296183]; KRTAP6-1 (IntAct/BioGRID) [PMID 32296183]; KRTAP6-2 (IntAct/BioGRID) [PMID 32296183]; KRTAP6-3 (BioGRID) [PMID 32296183]; LATS1 (BioGRID) [PMID 35941108]; LCE3C (IntAct/BioGRID) [PMID 32296183]; LCE3D (IntAct/BioGRID) [PMID 32296183]; LCE3E (IntAct/BioGRID) [PMID 32296183]; LIMS1 (IntAct/BioGRID) [PMID 32296183].
KPRP interacts with LMO2 (IntAct/BioGRID) [PMID 32296183]; LNX1 (IntAct/BioGRID) [PMID 32296183]; LRRK2 (IntAct) [PMID 31046837]; MAPKBP1 (IntAct/BioGRID) [PMID 32296183]; MAPT (IntAct) [PMID 35063084]; MCM5 (BioGRID) [PMID 25963833]; MEOX2 (BioGRID) [PMID 32296183]; METTL14 (IntAct/BioGRID) [PMID 29507755]; MGAT5B (BioGRID) [PMID 32296183]; MIIP (IntAct/BioGRID) [PMID 32296183]; MLH1 (IntAct/BioGRID) [PMID 32296183]; MMRN1 (IntAct/BioGRID) [PMID 26186194, 28514442, 33961781]; MPG (BioGRID) [PMID 23537643]; MRPL38 (IntAct/BioGRID) [PMID 28514442, 33961781]; MYC (BioGRID) [PMID 35013218, 36424410]; MYCBPAP (BioGRID) [PMID 33961781]; MYCN (BioGRID) [PMID 35013218]; NBPF19 (BioGRID) [PMID 32296183]; NCK2 (IntAct/BioGRID) [PMID 32296183]; NDST2 (BioGRID) [PMID 33961781]; NDUFS5 (BioGRID) [PMID 33961781]; NFX1 (BioGRID) [PMID 31059266]; NID2 (BioGRID) [PMID 32296183]; NIPBL (BioGRID) [PMID 31010829]; NOTCH2NLA (BioGRID) [PMID 32296183].
KPRP interacts with NOTCH2NLC (IntAct) [PMID 32296183]; NPBWR2 (IntAct/BioGRID) [PMID 32296183]; NR4A3 (IntAct/BioGRID) [PMID 32296183]; NRAS (IntAct) [PMID 30194290]; NTN4 (IntAct/BioGRID) [PMID 32296183]; NUDT3 (BioGRID) [PMID 33961781]; NUFIP2 (IntAct/BioGRID) [PMID 32296183]; OTUD3 (BioGRID) [PMID 33961781]; OTX1 (IntAct/BioGRID) [PMID 32296183]; PDGFRB (IntAct/BioGRID) [PMID 32296183]; PDLIM7 (IntAct) [PMID 28514442]; PDS5B (BioGRID) [PMID 31010829]; PHLDA1 (BioGRID) [PMID 32296183]; PIWIL4 (IntAct/BioGRID) [PMID 24981860]; PLA2G10 (IntAct/BioGRID) [PMID 32296183]; PLSCR4 (IntAct/BioGRID) [PMID 32296183]; POT1 (BioGRID) [PMID 33961781]; POU4F2 (IntAct/BioGRID) [PMID 32296183]; PPIL1 (IntAct/BioGRID) [PMID 32296183]; PRKN (BioGRID) [PMID 32929329]; PRKX (BioGRID) [PMID 33961781]; PRODH (BioGRID) [PMID 33961781]; PRSS16 (BioGRID) [PMID 33961781]; RANBP3 (BioGRID) [PMID 32296183]; RBBP4 (BioGRID) [PMID 37689310].
KPRP interacts with RBBP5 (BioGRID) [PMID 37689310]; RBP3 (IntAct/BioGRID) [PMID 32296183]; RGL2 (IntAct/BioGRID) [PMID 32296183]; RND1 (BioGRID) [PMID 31871319]; RNF113A (BioGRID) [PMID 35819319]; RNF38 (IntAct/BioGRID) [PMID 32296183]; RNF4 (BioGRID) [PMID 29180619]; RNF8 (BioGRID) [PMID 35831895]; RNLS (IntAct) [PMID 30456273]; RPP14 (BioGRID) [PMID 33961781]; RTCA (BioGRID) [PMID 33961781]; S100A14 (BioGRID) [PMID 24981860]; SARAF (BioGRID) [PMID 33961781]; SAXO4 (IntAct/BioGRID) [PMID 32296183]; SEMA3B (IntAct/BioGRID) [PMID 32296183]; SERPINB12 (BioGRID) [PMID 24981860]; SH2D3A (BioGRID) [PMID 33961781]; SH3KBP1 (IntAct/BioGRID) [PMID 32296183]; SLC15A2 (IntAct/BioGRID) [PMID 32296183]; SLC22A23 (IntAct/BioGRID) [PMID 28514442, 33961781]; SMC3 (BioGRID) [PMID 31010829]; SNRNP40 (BioGRID) [PMID 37689310]; SPRED2 (IntAct/BioGRID) [PMID 32296183]; SPRR1B (BioGRID) [PMID 24981860]; SPRY1 (IntAct/BioGRID) [PMID 32296183].
KPRP interacts with SPRY3 (IntAct/BioGRID) [PMID 32296183]; ST8SIA1 (BioGRID) [PMID 33961781]; STAG1 (BioGRID) [PMID 31010829]; STAU1 (BioGRID) [PMID 36232890]; STK16 (IntAct/BioGRID) [PMID 32296183]; STX17 (BioGRID) [PMID 33961781]; SYDE1 (IntAct/BioGRID) [PMID 32203420]; SYNJ2BP (BioGRID) [PMID 31536960]; TCTN3 (IntAct/BioGRID) [PMID 26186194, 28514442]; TEFM (BioGRID) [PMID 33961781]; TEKT4 (IntAct/BioGRID) [PMID 32296183]; TFAP2D (IntAct/BioGRID) [PMID 32296183]; TGM3 (BioGRID) [PMID 24981860]; TLE4 (BioGRID) [PMID 33361760]; TM2D3 (BioGRID) [PMID 33961781]; TMCO3 (BioGRID) [PMID 33961781]; TMPRSS11E (BioGRID) [PMID 33961781]; TNFRSF11B (BioGRID) [PMID 33961781]; TNS2 (IntAct/BioGRID) [PMID 27107012, 32296183]; TOMM40 (BioGRID) [PMID 31536960]; TOMM5 (BioGRID) [PMID 31536960]; TOX4 (IntAct/BioGRID) [PMID 28514442, 33961781]; TP53 (BioGRID) [PMID 32807901]; TRIM42 (IntAct/BioGRID) [PMID 32296183]; TRIM67 (BioGRID) [PMID 36215168].
KPRP interacts with TRIP6 (IntAct/BioGRID) [PMID 32296183]; TRPC4AP (BioGRID) [PMID 37689310]; TYMSOS (BioGRID) [PMID 33961781]; UBAC2 (IntAct/BioGRID) [PMID 26186194, 28514442]; UBASH3A (IntAct/BioGRID) [PMID 32296183]; UBASH3B (IntAct/BioGRID) [PMID 32296183]; UBE2J2 (BioGRID) [PMID 33961781]; VDAC3 (BioGRID) [PMID 31536960]; VGLL3 (IntAct/BioGRID) [PMID 32296183]; VWA3B (BioGRID) [PMID 33961781]; VWC2 (IntAct/BioGRID) [PMID 32296183]; WDTC1 (BioGRID) [PMID 37689310]; WSB2 (BioGRID) [PMID 37689310]; YEATS4 (IntAct/BioGRID) [PMID 26496610]; ZC3H18 (BioGRID) [PMID 29298432]; ZDHHC19 (BioGRID) [PMID 33961781]; ZDHHC6 (BioGRID) [PMID 33961781]; ZIC1 (IntAct/BioGRID) [PMID 28514442, 33961781]; ZNF550 (BioGRID) [PMID 33961781]; ZNF587 (IntAct/BioGRID) [PMID 32296183]; ZNF598 (BioGRID) [PMID 28685749]; ZNF625 (BioGRID) [PMID 33961781]; ZNF675 (BioGRID) [PMID 33961781]; ZRANB1 (BioGRID) [PMID 35944360]; ZSCAN12 (IntAct/BioGRID) [PMID 28514442, 33961781].
KPRP interacts with ZUP1 (BioGRID) [PMID 29563501].